Organism: Candida albicans SC5314
Source: Gene Ontology annotations
Aspect: biological process
Evidence codes: IBA biological aspect of ancestor; IEA electronic annotation

Genes annotated directly (3):
- GCV1 (glycine decarboxylase subunit T): involved in, IBA
- GCV3 (glycine decarboxylase subunit H): acts upstream of or within, IEA | involved in, IBA
- GCV2 (glycine decarboxylase subunit P): involved in, IBA

GO term: glycine decarboxylation via glycine cleavage system
The chemical reactions and pathways resulting in the breakdown of glycine by oxidative cleavage to carbon dioxide, ammonia, and a methylene group, mediated by enzymes of the glycine cleavage complex.
Identifier: GO:0019464
Parent terms: is a glycine catabolic process
